DOCK1 (Homo sapiens): relations recorded in MSigDB transcription factor motif sets

DOCK1 has its expression controlled by FOXQ1; MYB; PDX1.